Organism: Homo sapiens
Source: ChEA3 tissue library, lung
Content: genes co-expressed with the factor in samples of this tissue

Co-expressed genes (300):
ERG, A2M, CD93, TNS1, SPARCL1, BCL6B, C1QTNF7, CD34, ECM2, CYYR1, FHL5, PRELP, CDH5, MAMDC2, AOC3, SYNPO, ABI3BP, TIMP3, LTBP4, CLEC14A, TBX4, KCNK3, ADH1B, LMCD1, SPON1,
ADAMTSL2, SLIT3, NOTCH4, EFCC1, TNS2, EPAS1, NPNT, VEGFD, ROBO4, COL6A6, CGNL1, TNXB, SH3D19, SELENOP, SCN4B, MYH10, ACE, MMRN2, SLCO2A1, HSPA12B, GPC3, PCDH12, ABCA8, MGP, SCN7A,
ARHGEF15, DOCK6, AQP1, LUM, RASL12, EDNRA, AEBP1, ENPP2, KANK2, EDNRB, KCTD12, SHANK3, BMP5, PCDH17, DIPK2B, MYH11, TACC1, PTPRB, CHRDL1, ITGA8, FAM13C, SHROOM4, PLXND1, GIMAP8, LHFPL6,
EMP2, ARHGAP31, CLIC5, NKD1, ADARB1, DPT, RGS5, ACVRL1, CYBRD1, PTPN21, DAAM2, ARAP3, FZD1, KDR, FMO2, LDB2, GRIA1, PRX, ANKS1A, ADAMTS7P3, ADCY4, IGSF10, SNX1, DPYSL2, VWF,
IL1R1, HEG1, C7, SLIT2, HECW2, RASIP1, CBX7, C1orf115, TSPAN12, TEK, VASH1, FGD5, CTDSP2, SORBS1, CTSO, ADGRF5, MAOB, PDLIM3, PDZD2, PLXNA2, TLE2, FHL1, ADAMTS8, ZBTB4, LYVE1,
EGFL6, LIMCH1, CASKIN2, FAM107A, GDF10, RAI2, RGL1, PMP22, DKK2, KCNA5, NPR1, SEMA3G, KLF9, CD302, RERG, RP5-1052I5.2, SFTPA1, MEF2A, FBLN1, COL6A5, TBC1D2B, TGFB3, RAPGEF5, RAMP2, MTARC2,
PREX2, RAB11FIP1, SASH1, MGAT3, HIGD1B, TRPC6, ARHGEF17, RHOJ, SEMA6A, AQP4, TMT1A, ANOS1, EOGT, LAPTM4A, WWC2, DLC1, CCDC85A, NHSL1, PLVAP, SKI, AXIN2, SOX7, SLC34A2, CMKLR1, CALCOCO1,
INMT, CLEC3B, NBL1, NDNF, FIBIN, SFTPC, BMPR2, C1orf198, LTBP2, TBX5, NXPH3, PALM2AKAP2, DOCK4, TANC1, TGFBR2, ARGLU1, RBMS2, QKI, CALCRL, APOLD1, ADD1, KLF13, ANGPTL1, WSB1, LMO7,
RERE, GRK5, CRISPLD2, PALD1, SFTPA2, IL33, SH3BP5, COL5A3, FBLN5, NEBL, PODN, SERPING1, STXBP6, TCF4, CSRP1, GABBR1, CIRBP, CLDN18, FRY, DDX17, PHF2, RBM6, SGCG, ENPEP, DCHS1,
GPIHBP1, GAS7, SIK2, WWC3, HDAC7, UBL3, ITIH3, CACNA2D2, HLF, CAB39L, PCDHGC3, TSPAN13, ADGRL4, TPPP, JAM2, BTNL9, RPS6KA2, APLN, SCARB2, BGN, AC255361.1, ARHGEF26, AGER, ARRB1, ENTREP1,
TBC1D9, BCL2L2, NOSTRIN, KCNS3, ADGRL2, PAPSS2, LIFR, GALNT18, LIMS2, SORT1, SOCS3, CCL14, SGCA, LRCH1, ITM2B, FAM162B, RTKN2, VSTM4, ANKRD29, ETV1, TSPAN9, P2RY14, PIK3C2B, LAMP3, EPB41L5,
ADAMTS1, SHE, FZD4, ARAP1, PTH1R, ZMYND11, PRKAR1A, KIAA0408, SFTPB, LAMB2, SUSD2, CXCL12, TMEM100, SLC39A8, PCDHB4, MYO15B, SUSD6, SPRING1, PTP4A3, SAMHD1, LIMD1, MLLT6, VIPR1, ARHGEF2, VEGFA

Transcription factor: HEYL (hes related family bHLH transcription factor with YRPW motif like)
